Organism: Homo sapiens
Source: miEAA, miRBase Cluster precursor

microRNAs (2):
- hsa-mir-8071-1
- hsa-mir-8071-2

microRNA set: chr14 105621116 105640232
